microRNA set: epithelial cell differentiation involved in mammary gland alveolus development (GO:0061030)
Species: Mus musculus
Database: miEAA, GO Annotations indirect mature

microRNAs (23):
mmu-miR-199a-5p, mmu-miR-5101, mmu-miR-344e-3p, mmu-miR-17-3p, mmu-miR-362-5p, mmu-miR-206-3p, mmu-miR-181a-5p, mmu-miR-101a-3p, mmu-miR-106a-5p, mmu-miR-344d-3p, mmu-miR-466l-3p, mmu-miR-410-3p, mmu-miR-467f, mmu-miR-20b-5p, mmu-miR-31-5p, mmu-miR-107-3p, mmu-miR-144-3p, mmu-miR-101b-3p, mmu-miR-340-5p, mmu-miR-466f-3p, mmu-miR-210-3p, mmu-miR-669f-3p, mmu-miR-129-5p
